Organism: Homo sapiens
Source: Gene Ontology annotations
Aspect: biological process
Evidence codes: IDA direct assay; IEA electronic annotation; IMP mutant phenotype; ISS sequence or structural similarity

Genes annotated directly (3):
- ATG5 (autophagy related 5): acts upstream of or within, IMP PMID:19273585
- TREM2 (triggering receptor expressed on myeloid cells 2): involved in, ISS (occurs in microglial cell); IEA
- LAPTM5 (lysosomal protein transmembrane 5): involved in, IDA (part of defense response to tumor cell) PMID:19787053

GO term: negative regulation of autophagic cell death
Any process that stops, prevents or reduces the frequency, rate or extent of autophagic cell death.
Identifier: GO:1904093
Synonyms: down regulation of autophagic cell death; down regulation of programmed cell death by macroautophagy; down-regulation of autophagic cell death; down-regulation of programmed cell death by macroautophagy; downregulation of autophagic cell death; downregulation of programmed cell death by macroautophagy
Parent terms: is a negative regulation of programmed cell death; is a regulation of autophagic cell death
Regulates: negatively regulates autophagic cell death
